Transcription factor: NKX1-1 (NK1 homeobox 1)
Species: Homo sapiens
Database: ChEA3 tissue library, cervix
Content: genes co-expressed with the factor in samples of this tissue

Co-expressed genes (300):
RPL31P40, RP11-322A17.1, RP5-862K6.4, OR7E154P, CST11, RP11-440D17.6, RP11-310E22.6, COX6CP4, RP11-299A16.1, RP11-50I19.1, RP11-934B9.3, GXYLT1P3, RPS7P2, IQCJ, TBC1D21, AC009237.10, RP5-1024G6.9, RP11-109G23.1, TFAP2D, GAPDHP36, BNIP3P22, AC006326.3, TP53TG3E, AC016716.1, PRL,
RP1-3E10.2, HAO1, RP11-657G5.2, RP11-14J16.1, ENPP2, MRPS17P9, RP11-758I14.3, LGI2, RP11-467D10.2, GS1-304P7.1, OR10V1, IL1R1, PTCHD3, AC092159.1, RP4-761I2.5, IGFBP4, EDNRB, GALNT15, OR13C2, GPR88, ST6GALNAC5, NTNG1, RP1-305G21.1, SST, DIRAS3,
DLK1, KCNS2, PENK, WNT16, RP4-592A1.4, CCDC71L, TAFA4, HGF, RP11-578F21.6, PF4V1, COLEC12, TRPC4, RAMP1, AC005077.5, DEFB135, GRAMD4P6, MRPS36P3, MTND6P14, OR9I1, RP11-282M16.1, UGT1A11P, LXN, TMEM196, EBF3, PTPRN,
KRTAP16-1, EPYC, RP11-1267H10.1, RP11-72I8.2, MAP3K5, LL22NC03-84E4.8, TMEM100, RP11-745H7.1, C11orf87, ADORA2BP1, VTA1P2, MUSK, PRB3, FRMPD4, CAPN6, PSG6, SYNDIG1, CEACAMP8, CTD-2033D24.2, RARRES1, RP11-164N20.2, VGLL1, RP11-485B17.10, OLFML2B, RPL5P13,
OR4F15, MASP1, SLC66A2P1, OR4C3, RP11-690D19.4, POU1F1, WNT5B, TRBV7-7, SMIM11P1, PSG5, RP4-733B9.1, MTCO2P6, RP11-489M13.3, CHGB, SLC2A2, AC006026.12, S1PR3, WIPI1, EMILIN2, GNG5B, NDNF, NANOGP9, MTND4P8, RPL36P19, PSG11,
IGHV1OR15-6, ABCA8, SMPDL3A, OR5P4P, CBX3P7, AOX1, CNBD1, ATP5F1AP4, RP11-429P7.1, MRPS6P4, NMNAT1P4, RP11-324J13.3, RP11-440D17.1, RPL6P5, OR6L1P, MTATP6P9, GS1-388B5.6, RP13-644M16.2, OR4E1, OR4K17, MTCYBP13, ADAMTS5, CLDN25, RP5-998G20.1, CCDC184,
AC003958.1, KRT41P, AC107399.1, MTND6P7, RIPOR2, HAPLN1, MLC1, SUMO2P2, CCK, RP11-286B5.1, MTND6P12, MTCYBP27, CXCL12, RP11-416L21.2, OR6V1, AC009310.1, AC018892.3, OTOP3, CRHR1, RP11-369J21.11, LRP1B, OR9L1P, RP11-686D22.6, LTBP1, GSX2,
RP1-229K20.5, PWWP3B, RP11-72M10.4, RP11-554D14.5, RP11-780M14.1, CLEC2L, RP3-422G23.4, AC142525.1, CEACAMP6, RP11-589F4.2, BTNL2, FAM170A, ANKRD13A, SCPEP1, RP11-87N3.6, CLMP, OSBPL9P3, ANPEP, KRTAP5-5, SDR42E1P2, MOV10L1, GPC6, AC026369.1, DSEL, RP11-561C5.7,
CTC-788C1.2, SULF2, RP11-787P24.2, FAM20A, RP11-136F16.2, RP11-30M20.1, RP11-552J9.11, ZIM2, KB-1517D11.2, RP5-1050K3.3, SLC40A1, CNTN4, LL0YNC03-29C1.1, MTND2P4, RPSAP20, RP11-355I22.8, PCDHA7, TRBV12-4, AC004022.7, MTCO1P9, ZNRF2P3, OR5P3, IL13RA1, CTD-2054H24.1, OR1N1,
TMEM256P2, MTND6P19, PDGFRA, LHX5, SLC46A2, ADAMTS1, ADD3, RP11-478C6.1, RP4-631H13.4, MFSD1, LARP7P2, KCTD18, MRPL2P1, PCDHGB6, RP11-325K19.2, KRTAP4-4, ZNF804B, ID4, S1PR1, PSG3, ARID5B, NDUFA5P8, RP11-986E7.2, OR5BB1P, RP11-546M4.1,
RP11-804F13.2, TWIST1, ZDHHC14, HSF5, PKNOX2, MVP, PRKAR2B, OSTM1, FRG2FP, OSR2, RP11-44N12.4, PCDH8P1, GNG4, PSG7, RP11-404K5.2, MTND2P9, FGF7, RIMS2, MTCO3P15, LANCL2, XPNPEP2, SOBP, RP11-528A10.1, PFN3, RP11-723C11.2,
RPSAP33, ARHGAP28, TBC1D3E, NKAIN2, CAMK1G, TFAP2C, RP11-255H23.5, PSG9, DLC1, PRRX1, RFX6, WT1, RASSF3, FAM171B, NUCB2, RP11-434C1.6, SERPINA7, RP11-116B13.1, OR10A6, AC105402.2, SDK1, LSM3P4, RP11-654E17.2, FGF10, SALL1
